Gene list: pre-eclampsia
Species: Homo sapiens
Database: Harmonizome dataset GWASdb SNP-Disease Associations
Description: A hypertension occurring during pregnancy characterized by large amounts of protein in the urine (proteinuria) and edema, usually by the last trimester of pregnancy. (Human Disease Ontology, DOID_10591)
Link: http://jjwanglab.org/gwasdb/gwasdb2/gwasdb2/go_trait/DOID:10591
Set type: disease
Association: gene-disease associations by manual GWAS curation
Measurement: genetic association by data aggregation from genome-wide association and other genetic association studies

Genes (13):
FGF14 MYCBP2 ZNF295-AS1 MCM8 INVS ERP44 WWTR1 MUC22 SFR1 RUNX1 LMNTD1 ESRRG ADRA1D
